Macrophages, Retina
Homo sapiens, singleCellBase

Papers: Single-cell transcriptomics of the Human retinal pigment epithelium and choroid in health and macular degeneration
Tissue: Retina

Markers, PMID 31712411 (2):
AIF1, PTPRC
